GO term: negative regulation of protein phosphorylation
Species: Macaca mulatta
Database: Gene Ontology annotations
Description: Any process that stops, prevents or reduces the rate of addition of phosphate groups to amino acids within a protein.
Identifier: GO:0001933
Synonyms: down regulation of protein amino acid phosphorylation; down-regulation of protein amino acid phosphorylation; downregulation of protein amino acid phosphorylation; negative regulation of protein amino acid phosphorylation
Parent terms: is a regulation of protein phosphorylation; is a negative regulation of protein modification process; is a negative regulation of phosphorylation
Regulates: negatively regulates protein phosphorylation
Child terms with annotated genes: negative regulation of protein kinase activity (5); negative regulation of peptidyl-tyrosine phosphorylation (1)
Aspect: biological process
Evidence codes: ISS sequence or structural similarity

Genes annotated directly (1):
- PPIA (peptidylprolyl isomerase A): involved in, ISS

Further genes annotated to more specific terms (4):
- ADIPOQ (adiponectin, C1Q and collagen domain containing)
- AIDA (axin interactor, dorsalization associated)
- ERRFI1 (ERBB receptor feedback inhibitor 1)
- THY1 (Thy-1 cell surface antigen)
